candidiasis
Mus musculus, Alliance of Genome Resources disease annotations

An opportunistic mycosis that involves fungal infection of the mouth, throat, skin, scalp, vagina, fingers, nails, bronchi, lungs, heart and brain by Candida species, of which Candida albicans is the most common. Systemic Candida infections are usually confined to severely immunocompromised persons.

Identifier: DOID:1508
Synonyms: candidiases; disseminated candidiasis; moniliases; moniliasis
Parent terms: is a opportunistic mycosis
Child terms with annotated genes: chronic mucocutaneous candidiasis (7); vulvovaginal candidiasis (1)
Evidence codes: IEA electronic annotation

Associated genes (44):
- Skp1 (S-phase kinase-associated protein 1): implicated via orthology, IEA based on SkpB (Dme)
- Smap1 (small ArfGAP 1): implicated via orthology, IEA based on CG8243 (Dme)
- Fthl17c (ferritin, heavy polypeptide-like 17, member C): implicated via orthology, IEA based on Fer3HCH (Dme)
- Ubxn4 (UBX domain protein 4): implicated via orthology, IEA based on CG8042 (Dme)
- Cct2 (chaperonin containing TCP1 subunit 2): implicated via orthology, IEA based on CCT2 (Dme)
- Prkd3 (protein kinase D3): implicated via orthology, IEA based on PKD (Dme)
- Hhex (hematopoietically expressed homeobox): implicated via orthology, IEA based on HHEX (Dme)
- Anp32e (acidic nuclear phosphoprotein 32 family member E): implicated via orthology, IEA based on Mapmodulin (Dme)
- Arpc5l (actin related protein 2/3 complex, subunit 5-like): implicated via orthology, IEA based on Arpc5 (Dme)
- Fut7 (fucosyltransferase 7): implicated via orthology, IEA based on FutA (Dme)
- Dhx36 (DEAH-box helicase 36): implicated via orthology, IEA based on Rhau (Dme)
- Trmt6 (tRNA methyltransferase 6): implicated via orthology, IEA based on Trmt6 (Dme)
- Anp32-ps (acidic (leucine-rich) nuclear phosphoprotein 32 family, pseudogene): implicated via orthology, IEA based on Mapmodulin (Dme)
- Arf6 (ARF GTPase 6): implicated via orthology, IEA based on Arf6 (Dme)
- Fthl17a (ferritin, heavy polypeptide-like 17, member A): implicated via orthology, IEA based on Fer3HCH (Dme)
- Ftmt (ferritin mitochondrial): implicated via orthology, IEA based on Fer3HCH (Dme)
- Il33 (interleukin 33): implicated via orthology, IEA based on IL33 (Hsa)
- Prkd1 (protein kinase D1): implicated via orthology, IEA based on PKD (Dme)
- Smarce1 (SWI/SNF related BAF chromatin remodeling complex subunit E1): implicated via orthology, IEA based on Bap111 (Dme)
- Smap2 (small ArfGAP 2): implicated via orthology, IEA based on CG8243 (Dme)
- Fthl17e (ferritin, heavy polypeptide-like 17, member E): implicated via orthology, IEA based on Fer3HCH (Dme)
- Fut9 (fucosyltransferase 9): implicated via orthology, IEA based on FutA (Dme)
- Fthl17f (ferritin, heavy polypeptide-like 17, member F): implicated via orthology, IEA based on Fer3HCH (Dme)
- Chit1 (chitinase 1): implicated via orthology, IEA based on CHIT1 (Hsa)
- Anp32b (acidic nuclear phosphoprotein 32 family member B): implicated via orthology, IEA based on Mapmodulin (Dme)
- Ptx3 (pentraxin related gene): implicated via orthology, IEA based on PTX3 (Hsa)
- Eif4e (eukaryotic translation initiation factor 4E): implicated via orthology, IEA based on eIF4E4 (Dme)
- Sec13 (SEC13 homolog, nuclear pore and COPII coat complex component): implicated via orthology, IEA based on Sec13 (Dme)
- Anp32a (acidic nuclear phosphoprotein 32 family member A): implicated via orthology, IEA based on Mapmodulin (Dme)
- Eif4e1b (eukaryotic translation initiation factor 4E family member 1B): implicated via orthology, IEA based on eIF4E4 (Dme)
- Sdhaf4 (succinate dehydrogenase complex assembly factor 4): implicated via orthology, IEA based on Sirup (Dme)
- Ltf (lactotransferrin): implicated via orthology, IEA based on LTF (Hsa)
- Nup43 (nucleoporin 43): implicated via orthology, IEA based on Nup43 (Dme)
- Fth1 (ferritin heavy polypeptide 1): implicated via orthology, IEA based on Fer3HCH (Dme)
- Fthl17b (ferritin, heavy polypeptide-like 17, member B): implicated via orthology, IEA based on Fer3HCH (Dme)
- Rragd (Ras-related GTP binding D): implicated via orthology, IEA based on RagC-D (Dme)
- Fut4 (fucosyltransferase 4): implicated via orthology, IEA based on FutA (Dme)
- Ftl2-ps (ferritin light polypeptide 2, pseudogene): implicated via orthology, IEA based on Fer3HCH (Dme)
- Prkd2 (protein kinase D2): implicated via orthology, IEA based on PKD (Dme)
- Arpc5 (actin related protein 2/3 complex, subunit 5): implicated via orthology, IEA based on Arpc5 (Dme)
- Ftl1 (ferritin light polypeptide 1): implicated via orthology, IEA based on Fer3HCH (Dme)
- Eloa (elongin A): implicated via orthology, IEA based on EloA (Dme)
- Fthl17d (ferritin, heavy polypeptide-like 17, member D): implicated via orthology, IEA based on Fer3HCH (Dme)
- Rragc (Ras-related GTP binding C): implicated via orthology, IEA based on RagC-D (Dme)

Further genes annotated to more specific terms (8):
Il17rc, Stat1, Il17ra, Mapk8, Clec7a, Mbl2, Traf3ip2, Il17f
